Organism: Homo sapiens
Source: miEAA, GO Annotations indirect mature

microRNAs (32):
- hsa-let-7c-3p
- hsa-miR-1277-5p
- hsa-miR-154-3p
- hsa-miR-154-5p
- hsa-miR-155-5p
- hsa-miR-16-5p
- hsa-miR-183-3p
- hsa-miR-186-5p
- hsa-miR-190a-3p
- hsa-miR-21-5p
- hsa-miR-218-5p
- hsa-miR-26a-5p
- hsa-miR-26b-5p
- hsa-miR-30a-5p
- hsa-miR-33a-3p
- hsa-miR-374a-5p
- hsa-miR-3924
- hsa-miR-4307
- hsa-miR-4427
- hsa-miR-4452
- hsa-miR-4635
- hsa-miR-4680-3p
- hsa-miR-4762-3p
- hsa-miR-487b-3p
- hsa-miR-5011-5p
- hsa-miR-516a-3p
- hsa-miR-5187-3p
- hsa-miR-526b-5p
- hsa-miR-578
- hsa-miR-6083
- hsa-miR-624-3p
- hsa-miR-92a-3p

microRNA set: negative regulation of cell proliferation in midbrain (GO:1904934)
